Organism: Homo sapiens
Source: Gene Ontology annotations
Aspect: molecular function
Evidence codes: IEA electronic annotation; TAS traceable author statement

Genes annotated directly (2):
- IFNAR1: enables, IEA
- IL22RA1: enables, TAS PMID:10875937

Further genes annotated to more specific terms (3):
IFNGR1, IFNGR2, IFNAR2

GO term: interferon receptor activity
Combining with an interferon and transmitting the signal from one side of the membrane to the other to initiate a change in cell activity.
Identifier: GO:0004904
Synonyms: IFN receptor activity
Parent terms: is a cytokine receptor activity
Child terms with annotated genes: type I interferon receptor activity (2); type II interferon receptor activity (2)
